# chemical compound accumulation: increased (choline phosphate(1-))

Organism: Saccharomyces cerevisiae S288C
Source: Saccharomyces Genome Database phenotype annotations

Genes whose perturbation gives this phenotype (1):
- CDC28 (cyclin-dependent serine/threonine-protein kinase CDC28): conditional, classical genetics PMID:8670805

Parent terms: is a chemical compound accumulation: increased
